TG(18:4(6Z,9Z,12Z,15Z)/22:1(13Z)/18:4(6Z,9Z,12Z,15Z))
Homo sapiens, Harmonizome dataset HMDB Metabolites of Enzymes

Link: http://www.hmdb.ca/metabolites/HMDB55435
Set type: metabolite
Association: protein-metabolite associations by manual literature curation
Measurement: association by literature curation

Genes (34):
APOB, LIPE, CES1, LIPG, CD36, CETP, DGAT2, MGLL, MOGAT1, CEL, CPT1B, LIPA, MOGAT2, PNPLA4, CPT2, PNLIPRP2, PNPLA3, MOGAT3, MTTP, LPL, LIPC, APOE, APOA1, PNLIPRP1, APOC3,
P4HB, SLC27A1, PLB1, LIPF, PNLIP, DGAT1, CPT1A, APOA5, APOA4
